Organism: Mus musculus
Source: miEAA, miRWalk Organs mature

microRNAs (1):
mmu-miR-124-3p

microRNA set: Monocytes
